Organism: Homo sapiens
Source: miEAA, GO Annotations indirect mature

microRNAs (179):
hsa-let-7a-5p, hsa-let-7f-5p, hsa-miR-106b-5p, hsa-miR-10a-5p, hsa-miR-10b-5p, hsa-miR-1197, hsa-miR-1228-3p, hsa-miR-1244, hsa-miR-1246, hsa-miR-1255a, hsa-miR-1255b-5p, hsa-miR-1273h-5p, hsa-miR-1297, hsa-miR-1302, hsa-miR-1304-3p, hsa-miR-1343-3p, hsa-miR-141-5p, hsa-miR-143-3p, hsa-miR-149-3p, hsa-miR-150-3p, hsa-miR-17-5p, hsa-miR-1827, hsa-miR-183-5p, hsa-miR-18a-5p, hsa-miR-18b-5p,
hsa-miR-1910-3p, hsa-miR-1914-3p, hsa-miR-1914-5p, hsa-miR-196a-5p, hsa-miR-196b-5p, hsa-miR-197-3p, hsa-miR-214-5p, hsa-miR-216a-5p, hsa-miR-218-5p, hsa-miR-222-3p, hsa-miR-224-3p, hsa-miR-24-3p, hsa-miR-2467-3p, hsa-miR-26a-5p, hsa-miR-26b-5p, hsa-miR-299-5p, hsa-miR-29b-2-5p, hsa-miR-301a-3p, hsa-miR-30b-3p, hsa-miR-30c-1-3p, hsa-miR-30c-2-3p, hsa-miR-31-5p, hsa-miR-3121-5p, hsa-miR-3122, hsa-miR-3149,
hsa-miR-3152-5p, hsa-miR-3169, hsa-miR-3183, hsa-miR-3190-5p, hsa-miR-3199, hsa-miR-325, hsa-miR-329-3p, hsa-miR-339-5p, hsa-miR-3612, hsa-miR-3613-3p, hsa-miR-362-3p, hsa-miR-365a-5p, hsa-miR-365b-5p, hsa-miR-3682-3p, hsa-miR-3689a-3p, hsa-miR-3689b-3p, hsa-miR-3689c, hsa-miR-3692-3p, hsa-miR-371a-5p, hsa-miR-371b-5p, hsa-miR-372-5p, hsa-miR-373-5p, hsa-miR-376a-3p, hsa-miR-376b-3p, hsa-miR-378g,
hsa-miR-383-3p, hsa-miR-3913-5p, hsa-miR-3926, hsa-miR-3941, hsa-miR-411-5p, hsa-miR-4259, hsa-miR-4264, hsa-miR-4284, hsa-miR-4298, hsa-miR-4307, hsa-miR-4321, hsa-miR-4421, hsa-miR-4425, hsa-miR-4433a-5p, hsa-miR-4433b-5p, hsa-miR-4437, hsa-miR-4465, hsa-miR-450a-1-3p, hsa-miR-4666a-5p, hsa-miR-4670-3p, hsa-miR-4674, hsa-miR-4679, hsa-miR-4684-5p, hsa-miR-4695-3p, hsa-miR-4700-3p,
hsa-miR-4703-3p, hsa-miR-4715-5p, hsa-miR-4723-3p, hsa-miR-4728-5p, hsa-miR-4740-5p, hsa-miR-4770, hsa-miR-4772-3p, hsa-miR-4774-3p, hsa-miR-4786-5p, hsa-miR-4789-3p, hsa-miR-4794, hsa-miR-4797-3p, hsa-miR-484, hsa-miR-510-5p, hsa-miR-512-5p, hsa-miR-522-3p, hsa-miR-545-5p, hsa-miR-548c-3p, hsa-miR-548s, hsa-miR-556-3p, hsa-miR-5690, hsa-miR-5699-3p, hsa-miR-593-3p, hsa-miR-603, hsa-miR-6069,
hsa-miR-6083, hsa-miR-6088, hsa-miR-616-5p, hsa-miR-624-3p, hsa-miR-650, hsa-miR-6504-3p, hsa-miR-6511a-5p, hsa-miR-6513-3p, hsa-miR-6513-5p, hsa-miR-6514-3p, hsa-miR-664a-5p, hsa-miR-6732-3p, hsa-miR-6736-3p, hsa-miR-6742-3p, hsa-miR-6744-5p, hsa-miR-6765-3p, hsa-miR-6769b-3p, hsa-miR-6778-3p, hsa-miR-6779-5p, hsa-miR-6780a-3p, hsa-miR-6780a-5p, hsa-miR-6783-3p, hsa-miR-6785-5p, hsa-miR-6787-3p, hsa-miR-6788-5p,
hsa-miR-6791-3p, hsa-miR-6799-5p, hsa-miR-6811-3p, hsa-miR-6818-3p, hsa-miR-6829-3p, hsa-miR-6832-5p, hsa-miR-6834-3p, hsa-miR-6836-3p, hsa-miR-6847-3p, hsa-miR-6849-3p, hsa-miR-6852-5p, hsa-miR-6857-3p, hsa-miR-6881-3p, hsa-miR-6882-5p, hsa-miR-6883-5p, hsa-miR-6895-3p, hsa-miR-7106-5p, hsa-miR-7111-3p, hsa-miR-769-3p, hsa-miR-769-5p, hsa-miR-7846-3p, hsa-miR-7977, hsa-miR-8052, hsa-miR-8062, hsa-miR-8485,
hsa-miR-887-5p, hsa-miR-92a-3p, hsa-miR-93-3p, hsa-miR-939-3p

microRNA set: mRNA cap binding complex binding (GO:0140262)
